Organism: Homo sapiens
Source: Harmonizome dataset GO Biological Process Annotations 2015
Set type: biological process

Genes (1897):
AAK1 ABCA7 ABI2 ABL1 ABL2 ABR ACAA2 ACD ACE ACE2 ACIN1 ACSL3 ACSL6 ACTN4 ACTR2 ACTR3 ACTR3B ACTR3C ACTRT1 ACVR1B ACVRL1 ADAM10 ADAM15 ADAM17 ADAM9
ADAMTS7 ADCY6 ADCYAP1 ADD1 ADD2 ADGRL1 ADIPOQ ADIPOR1 ADIPOR2 ADNP2 ADRB1 ADRB2 AFAP1 AGRN AGT AGTR1 AGTR2 AHI1 AHR AHSG AICDA AIFM1 AIM2 AJUBA AKAP6
AKR1E2 AKT1 AKT2 ALDOA ALMS1 ALOX12 ALOX15 ALPK1 AMBRA1 AMIGO1 ANAPC1 ANAPC10 ANAPC11 ANAPC2 ANAPC4 ANAPC5 ANAPC7 ANGPT1 ANK1 ANK3 ANKFY1 ANKRD1 ANKRD27 ANLN ANXA1
ANXA2 ANXA5 ANXA7 AP1AR AP2M1 AP2S1 APAF1 APBB1 APBB2 APC APOA1 APOA2 APOA5 APOBEC1 APOC1 APOC2 APOC3 APOD APOE APPL1 AQP1 AR ARAP1 ARAP3 ARC
ARF1 ARF6 ARFGEF1 ARFIP1 ARFIP2 ARHGAP15 ARHGAP24 ARHGAP35 ARHGAP4 ARHGAP6 ARHGDIA ARHGEF1 ARHGEF10 ARHGEF11 ARHGEF15 ARHGEF16 ARHGEF18 ARHGEF19 ARHGEF2 ARHGEF5 ARHGEF7 ARID5A ARL2 ARPC1A ARPC1B
ARPC2 ARPC3 ARPC5 ARPC5L ARRB1 ARRB2 ARSB ASAP3 ASB2 ASIC2 ASPH ASXL2 ATAD1 ATAT1 ATF1 ATF7IP ATG13 ATG3 ATG5 ATG7 ATM ATP10A ATP1B1 ATP5IF1 ATP8A1
ATP8A2 ATP8B1 ATRX ATXN2 ATXN2L AURKA AURKAIP1 AURKB AVIL AVP AVPR1A AXIN2 AXL AZU1 BAD BAG4 BAG5 BAIAP2 BAIAP2L1 BAK1 BAMBI BAP1 BARHL2 BAX BBS10
BBS4 BCAR1 BCAS3 BCL2 BCL2L1 BCL2L11 BCL6 BCL9L BCLAF1 BCOR BCR BDKRB1 BDNF BECN1 BICD1 BID BIK BIN1 BIN3 BIRC2 BLOC1S1 BLTP1 BLZF1 BMERB1 BMF
BMP10 BMP2 BMP4 BMP5 BMP7 BMPR2 BNIP3 BOC BORA BRAF BRCA1 BRD7 BRK1 BRWD1 BRWD3 BST2 BTBD9 BTC BTG1 BUB1 BUB1B BUB3 C10orf90 C15orf62 C1QBP
C1QL3 C2 C2CD5 C3 C4BPA C4BPB C5 CA7 CACNA1A CALCB CALR CALY CAMK1 CAMK1D CAMK2B CAMK2D CAMSAP1 CAMSAP2 CAMSAP3 CAND1 CAPG CAPN2 CAPN6 CAPRIN1 CAPRIN2
CAPS CAPZA1 CAPZA2 CAPZA3 CAPZB CARMIL1 CASP3 CASP8 CAV1 CAV2 CAV3 CBFA2T2 CBL CBLL1 CBLN1 CBLN2 CCDC8 CCDC85B CCDC88A CCK CCL11 CCL13 CCL19 CCL2 CCL21
CCL24 CCL26 CCL3 CCL7 CCN1 CCN2 CCN3 CCN4 CCN5 CCN6 CCNB1 CCNF CCR7 CD14 CD163L1 CD28 CD2AP CD300A CD320 CD36 CD38 CD47 CD53 CD63 CD93
CDA CDC16 CDC20 CDC23 CDC25C CDC26 CDC27 CDC34 CDC42 CDC42EP1 CDC42EP2 CDC42EP3 CDC42EP4 CDC42EP5 CDC42SE1 CDC42SE2 CDC50A CDC6 CDC7 CDCA5 CDH13 CDH4 CDHR2 CDK11A CDK11B
CDK13 CDK5 CDK5R1 CDK5RAP2 CDK9 CDKL3 CDKL5 CDKN1A CDKN1B CDKN2A CDKN2AIP CDKN2C CDKN2D CELSR1 CEMIP CENPE CENPF CENPV CEP131 CEP250 CEP295 CEP43 CEP76 CFAP410 CFDP1
CFL1 CFL2 CFLAR CGREF1 CHAF1B CHEK1 CHMP1A CHMP1B CHMP2A CHMP2B CHMP4A CHMP4B CHMP4C CHMP5 CHN1 CHORDC1 CHP1 CHPT1 CHRNA3 CHRNB2 CHST3 CIB1 CIDEA CIDEB CIMAP3
CISH CIT CITED1 CKAP2 CLASP1 CLASP2 CLIC4 CLIP1 CLIP3 CLRN1 CLTC CLTRN CLU CLVS1 CNN2 CNOT1 CNOT2 CNOT6 CNOT6L CNR1 CNST CNTN1 CNTN2 COA3 COA8
COBL COCH COL14A1 COL16A1 COL1A1 COL5A1 CORO1A CORO1B COX8A CPAP CPB2 CPEB3 CPLANE2 CRB2 CRBN CRIM1 CRIPAK CRIPT CRK CRLF3 CRNKL1 CRP CRYAB CSF1R CSF2
CSF3 CSK CSNK1A1 CSNK1A1L CSNK1D CSNK1G1 CSNK1G2 CSNK1G3 CSNK2A1 CSNK2A2 CSNK2A3 CSPG5 CST3 CTBP1 CTCF CTCFL CTNNA2 CTNNB1 CTNNBIP1 CTR9 CTSV CTTN CUL3 CUL7 CUL9
CUX1 CUX2 CXCL10 CXCL12 CXCL13 CXCL16 CXCL9 CYBA CYFIP1 CYLD CYP27B1 DAB1 DAB2 DAB2IP DACT3 DAPK3 DAZL DBN1 DCBLD2 DCC DCSTAMP DCUN1D3 DDR1 DDR2 DDX3X
DERL2 DFFA DGUOK DHODH DHX36 DIAPH1 DISC1 DIXDC1 DKK1 DKKL1 DLC1 DLG1 DLG4 DLGAP5 DMRT1 DMRTC2 DMTN DNAAF2 DNAJA4 DNAJB1 DNAJB2 DNAJB6 DNAJB8 DNAJC15 DNAJC2
DNAJC6 DNM1L DNM2 DNMT1 DNMT3B DNPH1 DOC2B DOCK2 DPF3 DPP10 DPP4 DPPA2 DPYSL2 DPYSL3 DRAXIN DRD2 DRD3 DSCAM DSTN DVL1 DYNLL1 DYNLL2 DYNLT1 DZANK1 E2F1
EAF2 EBAG9 ECT2 EDN1 EDN3 EED EFNA1 EFNA5 EGF EGLN2 EHD1 EHD2 EHD4 EI24 EID1 EIF2AK2 EIF2S1 EIF4EBP1 EIF5A EIF5A2 EIF5AL1 ELAPOR1 ELL3 EML2 EML4
ENC1 ENO1 ENPP1 EPB41L3 EPB41L5 EPB42 EPGN EPHA1 EPHA2 EPHA3 EPHA4 EPHA5 EPHB1 EPHB2 EPHB3 EPS8 EPS8L1 EPS8L2 ERBB2 ERCC1 ERCC4 EREG ERMN ESM1 ESPL1
ESPN ESR2 ETF1 ETS1 ETV5 EVA1B EVI5 EVI5L EVL EXOSC2 EXOSC4 EXOSC9 EXTL3 EZH2 EZR F11R F2 F2RL1 FABP1 FAF1 FAM107A FAM110C FAM131B FAM13B FAM162A
FANCC FANCF FAP FARP2 FAS FBLIM1 FBLN5 FBP1 FBXO43 FBXO5 FBXW8 FCER1G FCGR3B FER FERMT2 FES FEZ1 FGA FGB FGD1 FGD2 FGD3 FGD4 FGD5 FGD6
FGF13 FGF8 FGFBP1 FGFR1 FGFR2 FGFR3 FGFR4 FGG FGR FHL1 FHOD1 FHOD3 FIG4 FIS1 FITM2 FKBP1B FKBP4 FLCN FLNA FLT3LG FMN1 FMNL1 FMNL2 FMNL3 FN1
FNBP1L FOSL1 FOXA1 FOXA2 FOXK1 FOXP3 FRMD7 FRMPD4 FRZB FUZ FXN FXYD2 FYN FZD10 FZD5 FZR1 GABRA5 GAL GAP43 GAS1 GAS2 GAS6 GAS7 GATA2 GATA3
GCG GCM1 GCNT2 GDF15 GDF2 GDF5 GDF9 GDI1 GDNF GEN1 GFAP GFI1 GFI1B GH1 GHRL GHSR GJA1 GLIPR2 GMFB GMFG GMIP GNA12 GNA13 GNG4 GOLGA4
GOLPH3 GOPC GORASP1 GPC3 GPER1 GPM6A GPM6B GPR3 GPR65 GPRASP3 GPRC5B GPX1 GRB2 GREM1 GRHL3 GRID2 GRIK5 GRIN1 GSK3A GSK3B GSN GZMB H1-5 H3-4 H3-5
HAP1 HAPLN1 HAS3 HAX1 HBEGF HCAR1 HCFC1 HCK HDAC2 HDAC5 HDAC6 HDAC8 HDGFL2 HEMK2 HEXB HEY2 HGF HIGD1A HIP1 HJURP HMGB1 HNF1A HNF1B HNF4A HNRNPK
HORMAD1 HOXA13 HPN HPR HRAS HRG HRK HSF2BP HSPA2 HSPA8 HTRA1 HTRA2 HTRA3 HTRA4 HYAL1 HYAL2 ICAM1 ICE1 IDE IER3 IFNG IFT140 IFT20 IFT54 IFT88
IGF1 IGF1R IGF2 IGFBP1 IGFBP2 IGFBP3 IGFBP4 IGFBP5 IGFBP6 IGFBP7 IGFBPL1 IGSF9 IL17RB IL1A IL1B IL1RAPL1 IL2 IL36G IL5 IL6 IL9 IL9R ILK INF2 ING1
INHBA INO80 INPP5J INPP5K INS INSIG1 INSM1 INSR IP6K2 IPPK IQGAP2 IRAK3 IRF8 ISLR2 IST1 ITCH ITGA2 ITGA3 ITGA7 ITGAV ITGB1 ITGB1BP1 ITGB2 ITM2C ITPKA
ITPKC IWS1 JADE1 JAM3 JARID2 JCHAIN JDP2 JMY JUN KANK1 KATNA1 KATNB1 KAZALD1 KCNE1 KCNK3 KDM1A KDM3A KDM5A KDR KEL KIAA0319 KIAA1549L KIDINS220 KIF11 KIF13B
KIF14 KIF20B KIF26A KIF5B KIF9 KIRREL1 KISS1R KIT KLF5 KLHL22 KLHL41 KLK6 KLK8 KMT2A KMT2B KNDC1 KNSTRN KNTC1 KRCC1 KRT15 KRT17 KRT6A KRT73 L3MBTL1 LARP1B
LARP4 LATS1 LCAT LCMT1 LCN2 LCP1 LDLRAD4 LDLRAP1 LEF1 LEMD3 LENG9 LGALS1 LGALS3 LGI1 LIF LIG3 LILRB1 LIMA1 LIMD1 LIMK1 LIMS1 LINGO1 LMAN1 LMAN2 LMCD1
LMNA LMO4 LMOD1 LMOD2 LMOD3 LMTK1 LMX1A LONP1 LPAR1 LPAR3 LPIN1 LRP1 LRP4 LRP5 LRP8 LRPPRC LRRC15 LRRC4 LRRC4B LRRC4C LRRK2 LRRTM1 LRRTM2 LRRTM4 LRSAM1
LSM4 LST1 LTBP4 LTK LYN LYPLA1 LYPLAL1 LZTFL1 LZTS1 MACF1 MACROH2A1 MACROH2A2 MAD1L1 MAD2L1 MAD2L1BP MAD2L2 MAG MAGI2 MALSU1 MAP1A MAP1B MAP1LC3B MAP1S MAP2K1 MAP2K2
MAP2K5 MAP3K1 MAP3K12 MAP3K7 MAP6D1 MAP9 MAPK1 MAPK14 MAPK3 MAPK8 MAPK9 MAPRE1 MAPT MARCHF5 MARK2 MAVS MBD5 MBL2 MBP MDH1 MECP2 MED25 MEF2C MEGF8 MELTF
MEN1 MERTK METRN MEX3C MFF MFGE8 MGARP MGLL MIB1 MID1 MID1IP1 MIEF1 MIEF2 MIEN1 MITF MKLN1 MLLT11 MLST8 MMP1 MMP14 MMP3 MMP9 MOAP1 MOB2 MOS
MPP7 MPV17L MPV17L2 MRPS10 MRPS2 MSH2 MSTN MSX1 MSX2 MT3 MTBP MTCL1 MTF2 MTG1 MTG2 MTHFR MTM1 MTMR2 MTOR MTPN MTRF1 MTSS1 MUC1 MUL1 MUSK
MVB12A MYADM MYB MYC MYCBP2 MYF5 MYF6 MYH10 MYH11 MYH14 MYH9 MYL12A MYL12B MYL2 MYLK MYLK3 MYO10 MYO1C MYO1F MYO3A MYO3B MYO5A MYOC MYOCD MYOD1
MYOG MYOM1 NAIF1 NANOS2 NAP1L2 NAPA NCAN NCK1 NCK2 NCKAP1 NCKAP1L NCOR1 NCS1 NDEL1 NDNF NDRG3 NDRG4 NDUFA13 NDUFB9 NDUFS3 NEB NECTIN1 NEDD4 NEDD4L NEFL
NEFM NEGR1 NEK2 NEK6 NES NET1 NEURL1 NEUROD2 NEUROG1 NEUROG3 NEXN NF2 NFE2 NGEF NGF NGFR NIPBL NKD2 NKX2-1 NKX2-5 NKX6-1 NLGN1 NLGN2 NLGN3 NME6
NMT1 NOC2L NOD2 NOL3 NOL8 NOS1 NOTCH1 NOX1 NOX4 NOX5 NPHS1 NPM1 NPM2 NPPA NPPB NPR1 NPTN NR1H2 NR1H3 NR2C2 NR2E1 NR2F1 NRCAM NRG3 NRP1
NRXN1 NRXN3 NSMCE2 NSMF NSUN4 NTF3 NTHL1 NTN1 NTRK1 NTRK2 NTRK3 NUBP1 NUMB NUMBL NUP93 NUSAP1 OBSCN OBSL1 OCSTAMP ODAD3 OGA OGFOD1 OGFR OGT OLFM1
OLFM4 OMA1 OMG OPA1 OPHN1 OPRD1 OR2A4 OSGIN1 OSM OTUB1 OVOL2 OXT OXTR P2RX5 P2RX7 PACSIN1 PACSIN2 PACSIN3 PADI2 PAF1 PAFAH1B1 PAK1 PAK3 PALM PALM2AKAP2
PALMD PAN3 PAPPA2 PAQR3 PARK7 PARL PARP10 PARP3 PARVA PARVB PATL2 PAX2 PAX5 PAX6 PAX7 PAX8 PAXBP1 PAXIP1 PBLD PCSK9 PDCD5 PDCD6IP PDE3A PDGFA PDGFB
PDGFRA PDGFRB PDK1 PDLIM5 PDPK1 PDPN PDXP PDZD8 PDZK1 PER2 PEX13 PEX14 PEX3 PEX5 PFDN2 PFKP PFN1 PFN2 PGK2 PHB1 PHF1 PHF19 PHIP PHPT1 PHYHIP
PI16 PI4K2A PICALM PICK1 PID1 PIEZO1 PIF1 PIK3CA PIK3CB PIK3R1 PIN1 PINK1 PIWIL2 PKD1 PKDCC PKHD1 PKMYT1 PKP2 PLA2G6 PLAUR PLCB1 PLCE1 PLD1 PLEK PLEKHH2
PLK1 PLK2 PLK4 PLK5 PLOD2 PLXNA3 PLXNA4 PLXNB1 PLXNB2 PLXNB3 PMAIP1 PMEPA1 PML PMP22 PNPO PODXL POFUT2 POPDC1 POT1 POU3F2 PPARD PPARG PPARGC1A PPFIA1 PPIF
PPM1A PPM1E PPM1F PPP1R16B PPP1R1C PPP1R9B PPP2CA PPP2R1A PPP2R5A PPP3CC PPP3R1 PPT1 PPY PQBP1 PRDM9 PRELID1 PREX1 PRKACA PRKAR1A PRKCD PRKCE PRKCH PRKCI PRKCQ PRKCZ
PRKD1 PRKD2 PRKG1 PRKN PRMT5 PROM2 PROX1 PRPF40A PRSS2 PRTN3 PSEN1 PSEN2 PSMC5 PSMD10 PSMG2 PSRC1 PTEN PTGER4 PTK2 PTK2B PTK6 PTK7 PTPN1 PTPN23 PTPRD
PTPRG PTPRJ PTPRO PTX3 PXN PYCARD PYGO2 RAB11A RAB17 RAB1B RAB20 RAB21 RAB27A RAB33A RAB33B RAB3A RAB3GAP1 RAB3GAP2 RAB4A RAB4B RAB5A RAB5B RAB5C RAB6C RAB7A
RAB8B RABGAP1 RABGEF1 RAC1 RAC2 RAC3 RACGAP1 RACK1 RAD1 RAF1 RALA RALB RAMP3 RANGRF RAP1A RAP1B RAP1GAP RAP1GAP2 RAP2A RAPGEF1 RAPGEF2 RAPGEF3 RAPSN RASA1 RASGRP2
RB1 RBBP7 RBIS RCC1 RCC2 RDX RELN REP15 RER1 RERG RET RFWD3 RGCC RGS2 RHOA RHOD RHOG RHOJ RHOQ RHOU RICTOR RIDA RIMS3 RND2 RNF20
RNF4 RNF40 RNF5 RNF6 ROBO1 ROBO2 ROCK1 ROCK2 RPL13A RPS6KA1 RPS6KA2 RPS6KA3 RPS6KA4 RPS6KA5 RREB1 RRN3 RSPO1 RTF1 RTN4 RTN4R RUBCN RUFY1 RUFY3 RUVBL2 S100A10
S100A13 S100A8 S100A9 S100B S1PR1 SACS SAR1A SARM1 SART3 SBDS SCAMP5 SCARB1 SCARF1 SCFD1 SCGB3A1 SCIN SCN1B SCYL2 SDC1 SDC2 SDC4 SDCBP SDHAF2 SEC22B SEC24B
SELE SELP SEMA3A SEMA3E SEMA3F SEMA4A SEMA4D SEMA4F SEMA5A SEMA7A SENP6 SEPTIN7 SERPINB10 SERPINB3 SERPINE1 SERPINE2 SERPINF1 SERPINF2 SERTAD2 SERTAD3 SET SETMAR SETX SEZ6 SFN
SFRP1 SFRP2 SFRP4 SFTPD SGIP1 SGK1 SGK2 SGSM3 SH2B1 SH3BGRL3 SH3BP4 SH3D19 SH3GL2 SH3GLB1 SH3KBP1 SH3YL1 SHANK1 SHANK3 SHOX2 SHROOM2 SHROOM3 SIGLEC15 SIN3A SIPA1 SIPA1L1
SIRT1 SIRT2 SIX1 SIX4 SKA1 SKA2 SKA3 SKI SKIC8 SKIL SLAIN2 SLAMF1 SLC11A1 SLC1A3 SLC1A4 SLC22A3 SLC25A33 SLC25A5 SLC26A5 SLC35B3 SLC35C1 SLC35F6 SLC37A4 SLC39A12 SLC44A4
SLC51B SLC6A1 SLC9A1 SLCO1A2 SLIT1 SLIT2 SLIT3 SLN SMAD1 SMAD2 SMAD3 SMAD4 SMAD6 SMAD7 SMAP1 SMARCA2 SMARCA4 SMC5 SMURF1 SNAI1 SNAI2 SNAP25 SNAP91 SNAPIN SNCA
SNCAIP SNF8 SNRPB SNRPD1 SNRPF SNTG1 SNW1 SNX12 SNX17 SNX3 SNX33 SNX9 SOCS2 SORBS1 SORBS3 SORL1 SOST SOX17 SOX9 SPACA3 SPAG5 SPARC SPART SPAST SPECC1L
SPHK1 SPI1 SPICE1 SPIDR SPIRE1 SPIRE2 SPOCK1 SPP1 SPTA1 SPTAN1 SPTB SPTBN1 SPTBN2 SPTBN4 SPTBN5 SQSTM1 SRC SRCIN1 SREBF1 SRF SRGAP2C SRPX2 SS18L1 SSH1 SSH2
SSH3 ST7L STAM STAT1 STAT2 STIL STK11 STK24 STK25 STK32A STK38L STMN1 STMN2 STMN3 STMN4 STMND1 STOM STOML2 STON2 STRAP STRIP1 STRIP2 STUB1 STX18 STX1A
STX1B STX2 STX3 STX4 STX5 STX7 STX8 STXBP1 STXBP6 SUMO1 SUPT3H SUPT6H SUPV3L1 SURF4 SVIP SYK SYNDIG1 SYNE3 SYNGAP1 SYNJ1 SYNJ2BP SYNPO SYT1 SYT3 SYT4
TAC1 TACR1 TACSTD2 TADA3 TAF1 TAF7 TAF9 TAF9B TAL1 TAOK1 TAOK2 TBC1D1 TBC1D10A TBC1D10B TBC1D10C TBC1D13 TBC1D14 TBC1D15 TBC1D16 TBC1D17 TBC1D19 TBC1D2 TBC1D20 TBC1D21 TBC1D22A
TBC1D22B TBC1D24 TBC1D25 TBC1D2B TBC1D30 TBC1D4 TBC1D5 TBC1D7 TBC1D8 TBC1D9B TBCCD1 TBCD TBR1 TBX20 TBX5 TBX6 TCAF1 TCAF2 TCF15 TCHP TEK TENM1 TENM3 TERF1 TERF2
TERF2IP TET1 TEX14 TEX38 TFDP1 TFRC TGFA TGFB1 TGFB1I1 TGFB2 TGFB3 TGFBR1 TGFBR3 THBS1 THBS2 THRA THY1 TIAM1 TIGAR TINF2 TLK1 TLK2 TLX2 TMBIM1 TMC8
TMED9 TMEM102 TMEM203 TMEM39A TMEM39B TMEM59 TMEM67 TMEM97 TMOD1 TMOD2 TMOD3 TMOD4 TMSB10 TMSB4X TMSB4Y TNF TNFRSF12A TNFSF10 TNFSF14 TNIK TNK1 TNK2 TNKS TNKS2 TNR
TOM1L1 TOM1L2 TOR1A TP53 TP53TG5 TPM1 TPPP TPR TPX2 TREM1 TREM2 TRIAP1 TRIM27 TRIM32 TRIM37 TRIM40 TRIM54 TRIM67 TRIM9 TRIOBP TRIP12 TRO TRPS1 TRPV2 TRPV4
TSC1 TSC2 TSG101 TSPAN1 TSPYL2 TTBK1 TTBK2 TTC3 TTK TTL TUB TULP1 TWF1 TWF2 TWIST1 TXLNA UBE2B UBE2C UBE2D1 UBE2E1 UBE2N UBE2V2 UBR5 UCN ULK1
ULK2 ULK4 UNC119 UNC13B UPF1 UQCC1 UQCC2 URI1 USP17L2 USP47 USP6NL UTS2R VAMP4 VAMP7 VAMP8 VANGL2 VASN VASP VAT1 VCP VDAC1 VDAC2 VDAC3 VEGFA VIL1
VILL VIM VLDLR VPS16 VPS18 VPS28 VPS37B VPS41 VPS4A VPS4B VRK1 VRK2 VRK3 VTI1B VTN WAPL WAS WASF1 WASF2 WASF3 WASHC1 WASHC2C WASL WBP2 WDHD1
WDPCP WDR36 WEE2 WFDC1 WHAMM WNK3 WNT1 WNT10B WNT11 WNT3 WNT3A WNT4 WNT5A WNT7A WNT9B WT1 WTIP WWTR1 XAF1 XK XPO1 XRCC3 YIPF1 YLPM1 YWHAB
YWHAE YWHAG YWHAH YWHAQ YWHAZ ZCCHC17 ZEB2 ZFYVE16 ZMYM3 ZMYM4 ZMYM6 ZNF135 ZNF189 ZNF205 ZNF207 ZNF335 ZNF593 ZNF639 ZNF703 ZNHIT1 ZRANB1 ZW10

Gene list: regulation of cellular component organization
Any process that modulates the frequency, rate or extent of a process involved in the formation, arrangement of constituent parts, or disassembly of cell structures, including the plasma membrane and any external encapsulating structures such as the cell wall and cell envelope. (Gene Ontology, GO_0051128)
Link: http://amigo.geneontology.org/amigo/term/GO:0051128
